# coherence

Organism: Homo sapiens
Source: Harmonizome dataset GeneRIF Biological Term Annotations
Set type: biological term
Association: gene-biological term associations from literature-supported statements describing functions of genes
Measurement: association by literature curation

Genes (14):
- APP (amyloid beta precursor protein)
- BDNF (brain derived neurotrophic factor)
- CASP1 (caspase 1)
- CD209 (CD209 molecule)
- FUT4 (fucosyltransferase 4)
- IL6 (interleukin 6)
- PALS1 (protein associated with LIN7 1, MAGUK p55 family member)
- PTPRE (protein tyrosine phosphatase receptor type E)
- RLBP1 (retinaldehyde binding protein 1)
- RP1L1 (RP1 like 1)
- RS1 (retinoschisin 1)
- SHC1 (SHC adaptor protein 1)
- TNF (tumor necrosis factor)
- TP53 (tumor protein p53)
